Gene list: cd3d
Organism: Homo sapiens
Source: Harmonizome dataset GeneRIF Biological Term Annotations
Set type: biological term
Association: gene-biological term associations from literature-supported statements describing functions of genes
Measurement: association by literature curation
CD3d molecule, delta (CD3-TCR complex). The protein encoded by this gene is part of the T-cell receptor/CD3 complex (TCR/CD3 complex) and is involved in T-cell development and signal transduction. The encoded membrane protein represents the delta subunit of the CD3 complex, and along with four other CD3 subunits, binds either TCR alpha/beta or TCR gamma/delta to form the TCR/CD3 complex on the surface of T-cells. Defects in this gene are a cause of severe combined immunodeficiency autosomal recessive T-cell-negative/B-cell-positive/NK-cell-positive (SCIDBNK). Two transcript variants encoding different isoforms have been found for this gene. Other variants may also exist, but the full-length natures of their transcripts has yet to be defined. [provided by RefSeq, Feb 2009] (NCBI Entrez Gene Database, 915)

Genes (5):
TRA, CD3D, TRG, CD3G, TRD
